# condensed chromosome, centromeric region

Organism: Danio rerio
Source: Gene Ontology annotations
Aspect: cellular component
Evidence codes: IBA biological aspect of ancestor

The region of a condensed chromosome that includes the centromere and associated proteins, including the kinetochore. In monocentric chromosomes, this region corresponds to a single area of the chromosome, whereas in holocentric chromosomes, it is evenly distributed along the chromosome.

Genes annotated directly (1):
- ncapd2 (non-SMC condensin I complex, subunit D2): is active in, IBA

Further genes annotated to more specific terms (42):
spc24 ttk spout1 kntc1 dctn1b bub1ba cenpi si:ch211-161h7.4 cenpo spdl1 dync1li1 phf2 bub3 dsn1 si:dkey-225f5.4 aurkb cenpe sgo2 clasp2 nuf2 ndel1a dync1li2 zwilch gpatch11 plk2a
cenpt lrwd1 ska1 ndc80 pafah1b1a firrm ska3 meaf6 znf207b znf207a seh1l pafah1b1b pmf1 bub1 apc ska2 ndel1b

Identifier: GO:0000779
Synonyms: condensed chromosome, centric region
Parent terms: is a chromosome, centromeric region; part of condensed chromosome
Child terms with annotated genes: kinetochore (42)
